Organism: Homo sapiens
Source: MSigDB 2026.2.Hs, Human Phenotype Ontology

Members (9):
MPDU1 POLR3A FIG4 PTCH1 FGFR3 MDGA2 RUNX2 PTPN11 KRAS

Set: HP_PARIETAL_BOSSING
Parietal bossing. Parietal bossing is a marked prominence in the parietal region. [https://orcid.org/0000-0002-0736-9199]
Exact source: HP:0000242
